GO term: regulation of heparan sulfate proteoglycan biosynthetic process
Species: Rattus norvegicus
Database: Gene Ontology annotations
Description: Any process that modulates the rate, frequency or extent of heparan sulfate proteoglycan biosynthesis. Heparan sulfate proteoglycan biosynthetic processes are the chemical reactions and pathways resulting in the formation of the heparan sulfate proteoglycan, which consists of a core protein linked to a heparan sulfate glycosaminoglycan. The heparan sulfate chain is composed of the repeating disaccharide unit beta-(1,4)-N-acetyl-D-glucosamine-alpha-(1,4)-hexuronic acid.
Identifier: GO:0010908
Parent terms: is a regulation of protein O-linked glycosylation
Regulates: regulates heparan sulfate proteoglycan biosynthetic process
Child terms with annotated genes: positive regulation of heparan sulfate proteoglycan biosynthetic process (3)
Aspect: biological process
Evidence codes: ISO sequence orthology

Genes annotated directly (1):
- Tm9sf2 (transmembrane 9 superfamily member 2): involved in, ISO

Further genes annotated to more specific terms (3):
- Pxylp1 (2-phosphoxylose phosphatase 1)
- Ctnnb1 (catenin beta 1)
- Tcf7l2 (transcription factor 7 like 2)
